# SSA1

Organism: Saccharomyces cerevisiae
Source: Enrichr library PPI Hub Proteins
Set type: proteins that physically interact with the named protein or belong to its complex
Resource: http://amp.pharm.mssm.edu/X2K

Genes (2313):
IMD4, HOS4, SPC19, GIP4, ISW1, FMS1, RPP1, SIN3, CDH1, LYS1, ASE1, SRB2, ADE17, NUP170, MDM20, MED2, SEY1, RFC1, MDM35, SSF1, SGT2, ARB1, SRO9, PPR1, ISM1,
SGT1, PMI40, RBA50, ALD3, PPS1, ERG6, ERG5, PTC5, BLM10, DPH2, RPN3, GRE2, VAS1, MIS1, BUD3, SPC24, ISC1, PET123, SST2, GVP36, ELO3, SPF1, SAS4, PPM2, STO1,
VPS53, FIG4, PES4, TAF1, VPH1, ATG2, NAB2, CTM1, MBB1, SWC4, TBS1, SNU56, NTH2, NOT5, URA7, CNA1, RAD16, PKC1, CDC16, MSK1, GCV2, CRH1, CAJ1, KTI12, GPB1,
MATALPHA2, TRX2, ARO9, MON1, HSP104, RAD6, GUT1, RNA14, RAD18, SQT1, SPO71, MAK21, CIN2, RCY1, TAH1, SRL1, GDS1, PPH22, SUP45, BDP1, UTP22, BUD2, FAR1, GYP7, UTP10,
AST2, NAM8, NUP82, RPL21B, MDG1, LSM4, THR4, DIA4, RMD8, ARL1, VPS74, SUM1, TAL1, SWT21, ATG26, OPI3, RAD33, WHI4, TMA64, FBP1, TRS85, HHF1, CAF4, POM152, EEB1,
IKI3, HFI1, OSH6, SER1, SKI7, GFA1, CDC19, BIM1, BUB1, ARO3, NUP2, COQ1, MSG5, NKP2, GPP1, GSH1, MUM2, COF1, RKR1, KIC1, ARP3, DEF1, CDC10, EAF3, YKU80,
RRN3, RDR1, NOP53, RMD1, CTR3, CAC2, SFH1, UBP7, GIP2, RTT102, NUD1, SPO14, CTA1, GAC1, APM1, HOM3, SET5, TOM70, MTR3, CIN5, MCX1, NOG2, SSA3, OPI9, XRS2,
STE24, RAD30, PEX4, IRC23, AIM2, LSB1, RPS0A, ADA2, CHS5, CDC43, SSQ1, ZTA1, MCM2, PFK26, SNA4, SFA1, PRP4, MTR10, NEW1, SAS2, SPE1, SRB8, ATG32, SNO4, DBP8,
TVP23, YAR1, BUR6, BOL2, UTP20, VPS4, PRP6, PGI1, YHC1, ESC1, SNF1, RPC19, SEC23, URA8, JIP5, MDM30, UNG1, VPS75, TYW1, SRP40, SGV1, MPC3, BCH1, AVL9, TFC8,
EAF5, STN1, ARL3, NUP60, VIK1, GIM4, TLG2, ULA1, DOG1, ALA1, PTA1, BNA5, PET130, RTT101, BUD32, MRH4, LSM6, LAS21, ADH3, KRE2, SNL1, YSR3, DRS1, RPS6A, WRS1,
PIR1, MTW1, IPL1, CTS1, VNX1, OSM1, REX4, IES1, ADK1, VPS29, ATS1, DFM1, NUP188, EOS1, COA3, VPS54, PKR1, MAL13, SPH1, AFG1, RXT2, IDS2, RAD17, PMA1, RPL3,
VPS55, ATP19, TAF5, SWI4, KCC4, IQG1, RRP46, HCS1, SIF2, TUM1, SPC34, CNM67, SSP2, PPZ2, ERP4, JJJ2, TEF1, DBP7, PAU12, ILV1, SYT1, PSK2, HTB1, MAK5, VID30,
CYS3, SLM3, MIG1, STE4, RAD28, LST8, HO, POL2, SSK22, GLE2, FDC1, MRPS28, JLP1, SUC2, SMK1, PRP31, FOB1, ACE2, PRE8, PPT1, PFK1, TFC1, PUF2, RTG2, MIA40,
ECM18, AAT2, GPI2, ALT2, YSP3, GLN3, PER33, RCO1, FAR8, JJJ1, GIS1, ADD66, VPS9, RPS29B, CRC1, SNX41, UTP23, FMO1, SWC5, ATG9, TFA2, PRK1, PMT1, SAM37, RPS25A,
HCH1, EGD1, PAA1, RIM15, SOG2, MES1, STE50, UBR1, AZF1, NBP2, PRE6, TRR2, ZWF1, BAR1, POM33, RPH1, CSN9, MSN2, UBA1, LUC7, CPR2, NAS6, ENO1, PSK1, PMT2,
HSP12, OCA2, NMD2, ZIP2, ALG5, GET4, RPL16A, COX6, CIT3, UTP18, HAP2, VPS60, UBC8, HRQ1, DAK1, PLC1, PSD2, MEX67, MVP1, UBP8, NOP2, MTC4, NET1, GPM1, ARC40,
PHO23, SWC7, YAP3, COQ2, AIP1, MSO1, RPS26B, RPA43, MNN1, MRPS35, OXP1, DDI2, UBP2, CCT3, BIR1, BUD6, PIH1, MGM1, ACT1, SEC39, MSE1, HSP26, SWH1, SUP35, FAP1,
HST1, BEM4, TUF1, FKS1, TPA1, RUP1, RRP7, ROK1, RAI1, RSM25, GON7, SRL2, RIX7, GPD2, GCN3, HAS1, CDC4, ATP20, HMT1, ECI1, ELG1, FBA1, LAG2, MCD1, FOL3,
TUB3, ARO4, RIB3, SCH9, MAP2, TGL1, PSO2, ARX1, ATG13, TTI1, ASH1, BAT2, MUM3, BCY1, LIP2, VPS8, NPR1, NAM9, DPH1, PWP1, MCH1, EHD3, AKR1, ATG3, UTR2,
TAO3, TIF5, ERP3, SAE2, UBP16, ROG1, GPM3, MSN5, NOB1, SNF11, HAL9, IGO1, CCA1, DCR2, TCB3, MCM5, THO2, MVB12, PFK2, ERV29, RAT1, COR1, SEC28, EMI2, CEX1,
MAG2, SNF8, RPS18A, FEN1, ATG19, SML1, MET2, VPS52, APM2, RRP43, TGL5, STE5, IMP2, SPC1, HFM1, ABZ1, GCR1, OSH2, LIA1, SEC12, DHH1, POL12, UGP1, VPS17, SIP3,
HSP31, DPS1, SSK2, PYK2, BNI1, YJU2, IRR1, ROX1, NAT1, PTR3, TIP1, VAN1, GLK1, SOF1, ART5, RDI1, RVB1, YOR1, DBF4, GDH3, CSE1, DIG2, ORC2, PGD1, RPC34,
CDC5, CMP2, BRR2, RPM2, RIB2, TOF1, ERG11, REC102, MNN9, NUG1, MRK1, GRX5, TRS31, LYS12, MYO4, SPO22, NAT5, YVC1, PGA3, SCL1, RPT3, YTM1, NAM7, HRR25, BOS1,
CUL3, PHO12, SOR2, RRP9, PRC1, TUB2, CLN3, AIM34, STB6, DNF3, PAC10, KGD4, SSN2, HSH155, PSA1, GLN4, BPH1, VAC17, VPS34, HIF1, GAT2, FUS3, KIN28, VPS61, SUR2,
TMA17, NIS1, ERG3, RPD3, STI1, NTO1, RPN8, SUT1, SPO23, SSC1, MET22, PFD1, EGT2, SPT6, COT1, TFB4, HHO1, SFH5, ETP1, CCT8, GET3, UBR2, URB1, CHK1, MRE11,
PDE2, VMA1, UBX5, POP1, MED8, RPL1A, PDR8, PRP16, RAD2, INO4, RML2, OM45, VAC14, BCK1, POP6, PRP46, NOC2, SPC110, SNF7, LYS4, ATP11, PRP19, MET5, SPT20, TOS1,
AI4, TIF1, STB4, BOI2, NNF1, ADE2, RPG1, TDH1, MET16, PTC4, FMP33, CDC21, ERG10, HPA2, CWC24, PRS2, QRI7, PDC5, BRL1, HOG1, GET2, DBF2, OSH7, HEM12, MRPL6,
NUP57, RSC8, BNA3, STE13, MRPL33, ASR1, BUD22, PPH3, AQY2, ALD2, TYR1, PLN1, ERG24, GIS4, EAF1, CCS1, PUF4, PHO80, MDM32, RRP4, GIS2, NMT1, GUD1, CLP1, YRA1,
ILS1, ACO1, EFM5, GDH1, SIT4, CBP1, MTC1, HDA3, ATG18, FUR4, NTE1, CTI6, OLA1, RPL9A, RSC2, ENA5, GRS1, BAT1, CDC42, MET13, APS3, TMA108, CCC2, RIB1, IMG1,
SAC1, SEC7, PML1, GIP3, RPC82, MET18, RAD51, ACF2, MRT4, UTP14, IPI1, LYS14, PAC2, HUL4, GAL11, CCL1, ESC8, SMC5, RRG1, PAP2, YSH1, CWC22, MPA43, BNR1, LRE1,
HIR3, UTP9, IES3, PIL1, ADE1, AME1, MMS21, SER3, FMP27, GCN1, CWC21, SWD2, CBF2, ERG25, HAP5, IES2, MDH2, TRZ1, HST4, RTR1, PCL7, ARO1, CTT1, RDL2, STE6,
SRB5, PXR1, MGT1, RPN5, ICL2, ARG1, YSW1, YRO2, MED1, PSH1, RRT14, ALR1, INO2, YPK2, BUD21, PRP5, RIF2, NFS1, URA2, SEC2, AEP3, ATP2, SGF11, PLB2, AIM46,
SDA1, BUB2, PRP22, TOF2, IES6, TKL2, SEC8, HIR2, RPL8B, LAM1, COG7, NSE4, CDC31, GTT2, BSD2, PTK2, ADE3, DCC1, RRN7, PRP3, ARP6, NCE102, PDH1, REV3, PHO81,
FKS3, SRB4, GCD1, PAN3, CEF1, YCF1, RBD2, SWT1, SLD2, HST3, UBX2, CTR9, RPL14B, ALD5, TAF13, SRP21, LYS9, ZDS2, FYV6, CCT6, CAP2, TRM82, AIM10, COS12, RPN4,
PHO90, THP2, ALG13, ARE1, TPI1, LDB17, FKH2, SNM1, SHC1, IKI1, URA3, ILV6, OYE2, DIA2, PET111, MNN5, YKE2, KIN1, ALF1, RVS167, UGA1, SWC3, HPT1, CDC34, ALK1,
SDS22, EPT1, COQ8, STB2, RPO41, LAP2, MDM36, FLC3, BIK1, SFC1, BTS1, RAX2, PRM7, AFT2, CSE2, HPF1, MAG1, PUF6, HFA1, NDL1, POL32, UBP3, DBP3, SLT2, ERG13,
RMD5, FCY2, SOD2, SPT4, SNF2, ALG14, GIC2, ECM30, PSR1, MET4, VAM7, NDE1, LSM1, ASG1, GIC1, LYS20, HCM1, IOC4, PRS5, LAT1, FAS2, CUS1, BEM2, ADH6, DOT1,
UBP11, TEC1, STB5, RAD1, TAN1, UBC11, ATP12, CLC1, FES1, SLI15, STB3, SGD1, PIP2, HSL7, YPK1, FRS1, AVO1, SEC31, DID2, HEM4, MSH2, LYS21, SMX2, SAP4, HIS1,
PAI3, RPL36B, TED1, PPZ1, SHE9, LAS1, OKP1, LIP5, RGR1, ADE12, NTG2, HSP150, NUP159, CDC48, GPI13, MGR1, VPS71, SEM1, URB2, RAD14, PEX28, YAK1, CDC37, HCA4, TRM11,
ASF2, LSM2, SSB2, IPI3, HIR1, SSN8, YEL1, HOF1, SUV3, MSL1, TCB1, RBK1, TEF4, QRI1, VPS64, VID27, YIP3, CHO1, TOP2, SPT7, COX15, DJP1, GCD2, JHD2, UBP6,
HSC82, ARO7, SWD3, HTZ1, TAF9, RIF1, SKN7, TMA19, AIM36, ECM4, NUP53, MRD1, RPB3, GCV3, RAD10, TRP4, ACK1, IRC10, SCS2, YPT32, YFH7, PAK1, PAH1, CPR7, MED7,
PDC1, MCM10, ATG29, ADO1, AIM3, ARF2, ASC1, CIN1, GAT1, RSC4, PHO85, HSH49, DBP6, SCP160, SHE4, SGO1, NSP1, SVF1, APC9, CTF8, BCD1, RRP36, SDS24, NST1, CWC25,
MPS1, USA1, VPS33, MET12, UBC13, EAF6, FRE7, CST6, RGA1, MAD1, STM1, FOL1, AAP1, YBP2, VOA1, KKQ8, DSF1, HEM13, SAW1, CNS1, KIN82, MMS4, AKR2, LPD1, MEC1,
AUS1, RGA2, CDC26, GLC7, MMS22, ZRC1, SDH3, RAD5, CPR1, RET1, COG8, WHI2, BDH1, BNI4, YIG1, SYF1, YPT7, SSD1, COG5, IRC22, MSB3, SDO1, RME1, HMO1, TRL1,
RGM1, RAD59, THS1, DSN1, MRP4, GYP8, LAS17, LSM12, FPR2, SHM2, MFB1, NPC2, CRN1, KRE33, ULP1, YPT11, IRC8, AIM21, RXT3, CLA4, PKH1, GPI11, BRF1, MPT5, IDI1,
PFS1, REB1, VIP1, HIP1, CYS4, ATG12, YDJ1, MCM1, RAD54, UME6, MAS2, EPS1, DIS3, MYO3, HDA1, SCW11, UFD2, SIR2, SMM1, RRP5, CYR1, RPA14, FAB1, DUO1, YLF2,
YPT6, APS2, CDC40, MMR1, RCK2, MKK1, RAD23, UBP12, MAM33, GIM5, YTH1, PRO3, POL4, CKA2, DYN3, FIP1, RFC2, BRE5, GUK1, YSP2, OCT1, FPR3, BUD13, EXO1, CWP2,
PKH3, LYS5, ARP9, PBP1, DBP10, FAR7, KIP1, SMC1, HUA2, TOR1, SPO77, RPS30A, PSD1, APC5, NAF1, RIM1, RIO1, CTF19, IFM1, TPS2, GCS1, ATG21, BET3, RPC40, NPR2,
MSI1, MTL1, REX2, MRF1, APM3, RPS27A, PHO8, YHP1, CBR1, ATF1, RTT106, AAR2, MET3, VAC8, CTK1, ACS2, STT3, IZH3, MSS116, ATG5, CCT4, EXG1, DSK2, ADY3, TOS2,
TFC7, BUD4, ERB1, UTP8, WTM1, YRM1, TCA17, RGP1, YCS4, ZPR1, RMP1, SSP120, SRP68, CCT2, AIM24, PRS3, LAP3, NSE3, RRP12, HSP82, ECM21, SEC27, SPT21, URC2, RPC37,
SSA4, TPD3, TRS33, SLH1, ENT2, COP1, TVP18, GND2, NOP14, COG6, CLN2, RPB8, ARP4, BPL1, APL4, RHO2, KGD2, MPH1, UTP13, GRX1, UBP1, CSR2, TTI2, SBA1, SMT3,
BRE1, AIM4, NOC4, SKI2, ELC1, KEX1, CNB1, UFD4, NDC80, NQM1, YBT1, RTN1, HEM2, ATG33, BMH2, ABZ2, ALG11, STH1, ADR1, TPK1, PGM1, ARO80, BDF2, SIR1, MPD2,
SNU66, INP2, NUT1, CDC73, FHL1, PPG1, THI3, FMP25, DOT6, AHC1, RPS21A, RAD27, CAR2, NSA1, GYP5, IRC5, MLC1, NTH1, URA1, RRP8, SCJ1, AMN1, RHO5, PIM1, CDC7,
VPS72, RSM18, RIC1, PWP2, HSL1, YAP5, PRP18, COX7, TSA2, RVB2, ACC1, AXL1, YPP1, VMA7, TFG2, GAL3, RPL30, DCP1, MRPS5, GPM2, RIM21, YAP7, MYO2, ROT1, MRP7,
FCY1, SYF2, MET28, SNC2, ULP2, DAD1, RPN11, RSC9, NGR1, HNT3, MSM1, KIP2, FMP41, IRC21, DPH5, FTH1, TSC11, GRX2, CBC2, PTH2, COQ9, DRE2, SEN54, RRG8, USO1,
LHS1, KEL1, IRC15, SEC13, GAL1, POP2, CLB1, GAS5, MNN2, MKS1, SNF6, SAM2, FUN30, ATP25, HAM1, BUD17, UPF3, SWI1, CTF18, OCA4, DBP2, SOD1, VPS62, CTF4, POL1,
ARO8, DNM1, YNG2, BFR1, RFU1, MTR4, CPR3, DPB11, PTI1, APP1, ISN1, SRB7, AIM7, FLO10, NOT3, HBS1, MET10, IML3, RPT5, POL31, PMT4, IRC4, TAF12, FLC2, FLO9,
MEC3, MDH3, RPN9, YIH1, NAP1, EGD2, ASK10, CRM1, RFM1, YNG1, CHZ1, DAL81, VAB2, CCP1, TAZ1, YRB2, BRO1, SSL1, DOC1, RFX1, GRE3, MNT2, GIR2, TIM50, CWC27,
YAP1802, LGE1, SPT23, FIG2, SOK1, HER1, MNT4, AFT1, PCL6, SRC1, DPB4, ROT2, CDC28, DIT1, URM1, SEC63, PAF1, OMA1, SHS1, DHR2, MYO5, SME1, MNN11, BOI1, TFC4,
TRR1, OTU1, ASI3, PEX14, ATG11, SBP1, WHI5, LCP5, BBC1, BBP1, GPA2, HSP78, SYC1, ICP55, GYP6, RNR1, TEL1, CLB5, AUR1, CAF120, MCM16, RPL2A, DBP9, GDB1, CBF1,
MSS4, TAF7, GDE1, MLH2, SED5, MGA2, SKI6, FRT1, BRR1, RPC31, PAN5, PET112, ADH4, TRM44, FAR3, FIN1, MLP2, MRPL24, BUL1, ARO2, TUB1, RGD1, NOP8, MSH1, COS10,
ROD1, PFA3, IVY1, RFA3, HES1, TMA22, NOP4, FAA1, FYV8, PRR1, PAN6, NAT3, SET6, BUD27, IOC3, YMR1, ROM2, GNT1, FAS1, RSC30, ALG12, LEU1, RCN1, PRP40, DGA1,
ALD4, NAB3, NOC3, HAT2, HRB1, LEU4, UBC12, RTS2, RPN10, ESC2, PRP21, GCD10, GTR2, ICL1, ZEO1, ELP4, CHC1, PLM2, LSC1, PUT2, SNT1, DMA2, RED1, XBP1, YAE1,
BRX1, SPC98, SKI3, AEP2, RKI1, HRT3, KIN3, LSM8, TSL1, CWP1, YTA6, DIG1, HXK2, COS1, SAD1, LTP1, CSM3, ELP3, SRL3, LDO16, EDC3, RPB9, SPG4, GYP1, HTS1,
FAD1, NRD1, ELF1, MOD5, RPN6, TRK1, CFT1, GGA1, RPO21, UTP6, CKB2, FRE8, IDH2, CAM1, ORC4, ORC5, BDF1, RPS4A, AYT1, SFB2, SKS1, UTP21, DSL1, PKP1, SIP5,
SGM1, MSC7, SLY41, IDP3, SCS7, ECM5, CAT2, NDE2, OGG1, HAP1, DOM34, CHD1, GIN4, ECM10, PNP1, DLD3, MHP1, SPT2, CAB3, PRP24, SRS2, MSC6, CLB4, RAV1, YRR1,
HPR1, YPS6, UBC9, TOM1, PEP1, CUS2, PTC3, YPT52, GPG1, EFB1, PPQ1, NPL6, MSL5, PRI1, CWH43, RFA1, SAC3, PBS2, CDC60, CST9, PRS4, ROM1, CAR1, RTG1, CSR1,
CYC8, RHO3, NOP7, MEF2, HIS6, AIM45, CPA1, CPR4, RPL23A, SPT16, INO1, SUA7, SGF73, CPR6, ERG20, ASN1, RAD61, KEX2, XRN1, BSP1, JNM1, RMI1, LYS2, ARN1, DAD2,
RIT1, TRA1, XDJ1, RBG1, GTO1, SLX8, ALE1, SAS3, DDR48, PAM1, MAL12, TBF1, SNT2, YND1, HMF1, TRS130, HTA2, RPS24A, SAH1, MLH1, IMD3, PEP8, EAF7, SMD3, YKU70,
KTI11, GND1, NIP7, GLT1, THI11, FAL1, CST26, SSH4, MUK1, RCF1, NUP84, RAP1, NUP1, SRP102, EDE1, SEN1, EMP24, GTR1, PDX1, ADE4, BSC5, FMT1, NAN1, NIF3, MEK1,
POG1, UGA2, KRE5, KIN4, APL6, COG4, HAP3, TGL3, SMC6, SSE2, TFC6, SLU7, SPC97, SSA2, TRP3, RAD24, RSR1, GIS3, BCH2, SEC14, IES5, STE20, DDR2, SPP381, DOT5,
MTF1, HPC2, AOS1, ULS1, MSC3, SOR1, HSM3, ORM1, LEO1, ASN2, UBP5, TRM1, RPL17B, DOS2, ETT1, SXM1, CSM2, CDC3, IXR1, CAF40, IRC24, LSB3, ENT5, UBX3, EPL1,
SOL3, LSG1, SET2, EFG1, NAT4, SIR4, MSP1, MDM34, RIM20, NUP157, TFB3, CYB2, OSW2, HSP42, IMH1, REG1, CMK2, TDP1, NCP1, CWH41, RDH54, ALG3, MYO1, NGL2, SVP26,
RPB2, KEL3, TFC3, UPC2, PRT1, HRK1, ERP1, IML2, BFR2, SNF12, TOS3, SAM1, MFT1, ECM33, REX3, MHT1, BIO3, GZF3, CCR4, SKG3, RPT6, MSY1, ENO2, RPL42A, RTT103,
CDC1, RPL43A, HIS4, ECM14, PEX22, DIA3, RSA3, SPT3, PRP28, YHI9, NUP145, UBP9, BUD7, RTT109, HTA1, SHP1, ESF1, ARA1, MNE1, GPI16, RPT2, OST3, SLA1, UBA4, SSB1,
APC4, TKL1, ERG1, ALK2, RPN7, ESA1, HAA1, ORC1, LRO1, FRE6, GPR1, ASK1, PRP38, DAT1, MRS2, KAR4, IFA38, RAD34, NRG2, HRD1, PHA2, HAT1, PUS7, CTF3, VMA11,
NPP2, FPR1, SPC42, ATG17, RPL8A, POL5, PCK1, XKS1, TSC10, UBP13, ESP1, MMS1, FUS2, SCP1, TOP1, PYC2, SNU114, RNA15, END3, SMI1, ATF2, URA5, COS9, FAP7, MCM3,
GDA1, PEP3, VAC7, REF2, RSF2, AHP1, ALY2, APA1, TSR1, PHO13, CDC24, NOP58, KAP95, AGP1, FMP23, PRP8, ARO10, SLX4, RIM4, MET7, NUP133, ENP1, RIM101, SPO12, SUB1,
RNR4, TUP1, RAD9, PMD1, DPB2, STE11, KAE1, PPN1, RAD55, TCP1, ETR1, MTH1, GCY1, TMS1, HTB2, ATG41, ARP1, NUP192, STR2, YTA7, YPS3, AHT1, MSD1, PTC6, YHB1,
KAP104, DCP2, CAT8, PRI2, OCA1, GCN20, ECM16, TPS1, SAP185, VID28, LSM3, TAX4, ECM2, RPS3, EKI1, UBP15, UBP14, IST1, VID22, YAP1, DUS3, ITC1, NSL1, CLU1, RRP45,
RVS161, YEF3, BZZ1, FRA1, INH1, RPF1, GFD1, RLF2, BDH2, CMK1, YCG1, RPN1, GGA2, SFL1, SFG1, SMY2, THR1, MRS1, MIH1, SPR3, AVT4, GCN2, SEC24, TYS1, HHT1,
PSE1, FLO5, SSE1, SPP1, PSP1, PAP1, NAM2, TIF4631, ABF1, RFC5, STP1, YCP4, MTG2, RMT2, UBP10, PRO2, BIT61, IML1, RPF2, ERR3, CIN8, ARP8, SUI1, RPL15B, CIS1,
FKH1, PSY2, DST1, KIN2, ELP6, SCC4, ATP15, PCL10, LCB4, RSC3, CDC9, TIR4, ALT1, COS4, LEU9, GSY1, HPA3, TPS3, SCM3, SOL1, RAD53, CTK2, RSC58, GAL10, GBP2,
SRP1, SAP30, RNR2, IMD2, TRM5, CFT2, REI1, RPP2A, MDS3, LDB19, SWR1, COX13, PHO4, PAC11, STU2, ATG14, PRP43, CCT5, PRE2, TRM112, TIF3, CIT2, CMC1, SHM1, RPS22B,
RPN2, REH1, OTU2, PDR3, RAS2, VTC3, STE12, SPP382, KRI1, SET3, THP1, AIM23, SAT4, ARI1, PRB1, RSC6, IME2, MUS81, UTP4, KCS1, VHS2, PMR1, DUN1, PIG1, RFA2,
YLH47, RAD7, CHS3, APL3, RER2, AHA1, BYE1, TUB4, MSS51, ZDS1, URN1, TRF5, AVO2, EFT1, MIP1, HRD3, MET30, RAD50, MRPL50, MCR1, PDS1, ADE6, IPP1, GAS3, PHO11,
EXG2, GPH1, HFD1, SKM1, SSK1, MRPL11, FUN12, HXK1, HOT1, ALD6, LSP1, GCD11, SIS1, RPL12A, FAA2, ARP5, PIB2, ESF2, TOD6, BIO2, PPH21, MSS18, MAF1, CAB2, ILV2,
MRPL28, PRR2, SPT5, VPS63, RPA2, AMA1, OSH3, STS1, CIK1, YRB30, RPT1, NSG2, SFP1, RKM3, MAP1, SAC7, INP51, RRP17, DID4, UTP15, ERP2, MMS2, UBA2, RTS3, SWA2,
ARF1, SRP14, PEX30, MLP1, SIP4, SMC2, EMC5, RPL7B, CGI121, VID24, YCT1, MCM22, MAC1, INO80, DPL1, RPL9B, MEF1, RAD4, ORC6, APE3, PCD1, PGK1, RIM13, DOP1, RIM8,
LSB6, SQS1, RPL33B, ATG4, SIM1, DDC1, VAM3, ERV25, PDS5, RET2, ISA1, SPS1, FUN19, HXT10, SFI1, FOX2, THI20, SVL3, RUD3, CAF130, SHQ1, CKS1, ZIP1, IRC20, CKA1,
SAM50, CBK1, YAP1801, SRB6, CTK3, CAF20, CCW12, PSY4, GLC3, RTG3, OPI10, ECM22, TAF14, MET6, GSY2, MAL32, NPT1, HUL5, EDS1, ELM1, CAD1, RPA12, MON2, GLN1, TFA1,
SPS2, SRN2, TAF8, GLR1, MSS1, NDD1, SWI3, PNG1, CWC23, SWI5, HDA2, NRG1, RAM1, RNH203, MNL1, RPL27B, SMD1, BFA1, YAT2, PHR1, TDH3, IWR1, PEX7, TRM8, HOS1,
BUD9, VPS3, SIR3, SLN1, THI21, TVP38, ARG2, MRP1, IST2, ASF1, APL2, APE2, SOV1
